# MAST2 (microtubule associated serine/threonine kinase 2)

Organism: Homo sapiens
Source: PTMsigDB
Category: kinase substrate sites from in vitro kinase-to-phosphosite screens

Substrates and sites (7):
- DNAAF2 (dynein axonemal assembly factor 2): S725
- EIF5B (eukaryotic translation initiation factor 5B): S183
- MAST2 (microtubule associated serine/threonine kinase 2): S736; S861; S839; S785
- OSBP (oxysterol binding protein): S190; S193
- PEX19 (peroxisomal biogenesis factor 19): S109
- SERBP1 (SERPINE1 mRNA binding protein 1): S243
- THOC5 (THO complex subunit 5): S312; S314
